Organism: Homo sapiens
Source: ChEA3 tissue library, innate immunity
Content: genes co-expressed with the factor in samples of this tissue

Co-expressed genes (300):
APOBEC3F, RHOH, ISG20, RP11-75L1.2, SFI1, AIM2, CCR7, HERC6, SLC38A5, IFI35, RALGAPA1P1, HSCB, SERPINB9, NDUFA9, SERPINB1, TNFRSF13B, RP11-705C15.2, APOL2, DHX58, PSMA2, FBXO6, STX17, TAP1, CTD-2521M24.13, TRIM22,
HLA-F, PHF11, SHFL, NMI, ADPRH, RBCK1, USP18, GPR17, SP110, GLYATL1B, CHRNB1, CRLF2, PSMB9, PABIR3, AC090154.1, UBE2L6, ANO7L1, NECTIN4-AS1, OAS2, SP140L, RTCB, EXT1, NEXN, SYTL3, SP100,
GSDMD, IL15, PGM5, ETV7, HSPE1P2, PNPT1, NOD1, AC004824.1, AC004824.2, PSME2, RASL10B, PDGFRL, FOXF1, CYRIA, FAM177A1, AL645728.1, NLRC5, BET1, SOCS2, TRADD, APOBEC3G, RTP4, IL12A, AL691477.1, NEU4,
PARP9, DLL4, RFC2, IFIT2, HLA-K, IGKV3-15, RNF115, RPS6KC1, IL7, HERC5, PML, MX2, OSR2, PSMA3, CASR, CYP20A1, HLA-S, CGAS, FSD1L, EBI3, CLCF1, HAPLN3, MX1, ABTB2, RP11-726G1.1,
SH2D3A, TRIM5, APOL1, AC073657.1, IGHVII-30-43, AC131263.1, IGHVII-20-3, HPD, PTGIR, RUBCN, IL27, PTMAP5, RCSD1, PMAIP1, EAF2, LYRM4, AC093826.1, AC008759.1, AF111168.1, HARS1, PARP14, CTNNBL1, AC005086.2, AC069542.1, RP11-61L23.2,
ITPKC, OR4D10, EHF, IFIT5, CTB-159G17.4, IGLJCOR18, ZNF283, PSMB8, CYP7B1, RHCG, RPL36P19, AL353898.1, IL18RAP, MRPS24, HLA-U, GPR132, PARP11, HESX1, SP140, CECR7, EPSTI1, PPA1, CNP, XAF1, PMCH,
IGFBP4, TRAF1, STOML1, DIRC3, CTB-159G17.3, CASP7, OTUD4P1, OSBPL10, STARD5, DTX3L, DYNLT1, OR5A1, MGC2752, TRANK1, NR5A2, ISG15, PTPRCAP, PRPF3, POTEE, IGHG3, DUSP5, OXTR, CD40, GPR55, PI4K2B,
NUDCD1, KB-1410C5.4, XXBAC-BPG246D15.9, NCOA7, IRF9, FRMPD1, ACOT9, N4BP2L1, IFNB1, FFAR3, LIMS2, ZNG1B, RP11-640M9.4, STK3, TDRD7, ADA, MRPL44, LTA, BLACE, IFNA1, IFNA16, SLAMF7, CD19, KISS1R, GJA4,
PRXL2C, ARID5A, IFNA21, TMEM145, GCKR, PSMA5, LYSMD2, HCG4P11, RUNX3, RND1, SSTR2, MASTL, PSMA4, CASP10, IL10, FAM9C, SOCS1, FOXP1, TTLL10, BANK1, IFNW1, CD38, PIM2, INTS12, AC007347.1,
MRPL22, TMPRSS13, PSME1, CARINH, IFNA13, TRIM26, COX6B1P3, TAF1B, GTPBP1, MCOLN2, WNT1, TVP23A, AC004953.1, CMPK2, RAB29, ZC3HAV1, RFTN1, ENTR1P1, IFNA14, ACOX3, ATP10A, RPA2, CLEC2D, TNFSF9, BCL2A1,
HLA-L, RIPOR3, CD79A, IL15RA, SERPINB13, IGLC2, NHP2, RNF144B, STAT2, C5orf52, RIGI, DAPP1, SLC35A4, RHBDL2, ZNF101, CA13, IL2RA, PPIAP22, DNAAF1, SYTL4, ZNF506, MED19, SAXO1, SLAMF1, NT5C3A,
ZMAT5, MOV10, TRAF3IP2, CH17-60O17.11, IGHVII-44-2D, CCNJ, CFAP46, PTX3, PXT1, HLA-H, BUB3, POLR3K, TRAFD1, OASL, KAT5, IFI44, SPATA31E1, TXNL4B, LAMC2, TRIM21, SERPINB7, IFIT3, IFNL1, TENT4A, STAT5A

Transcription factor: ZBTB32 (zinc finger and BTB domain containing 32)
